TWSG1 (Homo sapiens): relations recorded in curated interaction databases

TWSG1 interacts with BMP1 (HPRD) [PMID 11260715]; BMP4 (IntAct/BioGRID) [PMID 11260715, 28514442]; CHRD (BioGRID/HPRD) [PMID 11260715, 33961781]; COL6A1 (BioGRID) [PMID 33961781]; CUL3 (BioGRID) [PMID 35563538]; FAM209A (IntAct/BioGRID) [PMID 32296183]; FNDC9 (IntAct/BioGRID) [PMID 32296183]; GJA8 (IntAct/BioGRID) [PMID 32296183]; GPRC5D (IntAct/BioGRID) [PMID 32296183]; KLK6 (IntAct) [PMID 32814053]; LRRC4C (IntAct/BioGRID) [PMID 32296183]; MOV10 (BioGRID) [PMID 22658674]; RNF123 (BioGRID) [PMID 29676528]; RNF4 (BioGRID) [PMID 29180619]; SGTA (IntAct/BioGRID) [PMID 25416956]; TGOLN2 (BioGRID) [PMID 35696571]; TNS2 (IntAct/BioGRID) [PMID 25814554].
TWSG1 is in a complex with BMP2 (CORUM) [PMID 17483092]; BMP4 (CORUM) [PMID 15775969]; CHRDL2 (CORUM) [PMID 17483092].